# KICSTOR complex

Organism: Macaca mulatta
Source: Gene Ontology annotations
Aspect: cellular component
Evidence codes: IBA biological aspect of ancestor; IEA electronic annotation

A protein complex that regulates the TORC1 signaling pathway in response to nutrients. The KICSTOR complex is composed of KPTN, ITFG2, C12orf66 and SZT2.

Genes annotated directly: part of, IBA; IEA (4):
ITFG2, KICS2, KPTN, SZT2

Identifier: GO:0140007
Parent terms: is a protein-containing complex
